GO term: regulation of microtubule cytoskeleton organization
Species: Candida dubliniensis CD36
Database: Gene Ontology annotations
Description: Any process that modulates the frequency, rate or extent of the formation, arrangement of constituent parts, or disassembly of cytoskeletal structures comprising microtubules and their associated proteins.
Identifier: GO:0070507
Synonyms: regulation of microtubule cytoskeleton organisation; regulation of microtubule dynamics
Parent terms: is a regulation of microtubule-based process; is a regulation of cytoskeleton organization
Regulates: regulates microtubule cytoskeleton organization
Child terms with annotated genes: regulation of spindle organization (3)
Aspect: biological process
Evidence codes: IEA electronic annotation

Genes annotated directly (3):
- AFL1 (inositol polyphosphate kinase): acts upstream of or within, IEA
- CD36_44990 (uncharacterized protein): acts upstream of or within, IEA
- CST20 (mitogen-activated protein kinase kinase kinase kinase): acts upstream of or within, IEA

Further genes annotated to more specific terms (2):
CD36_72430, CDC24
